Organism: Canis lupus familiaris
Source: Gene Ontology annotations
Aspect: biological process
Evidence codes: IBA biological aspect of ancestor; IEA electronic annotation

Genes annotated directly (1):
- FHL2 (four and a half LIM domains 2): involved in, IBA; IEA

Genes annotated directly: involved in, IEA (7):
ATP2B4 ACTN3 DYRK2 HOMER3 GSK3B MYOZ2 PRNP

GO term: negative regulation of calcineurin-NFAT signaling cascade
Any process that stops, prevents, or reduces the frequency, rate or extent of the calcineurin-NFAT signaling cascade.
Identifier: GO:0070885
Synonyms: down regulation of calcineurin-NFAT signaling cascade; down-regulation of calcineurin-NFAT signaling cascade; downregulation of calcineurin-NFAT signaling cascade; negative regulation of calcineurin-NFAT signalling cascade
Parent terms: is a regulation of calcineurin-NFAT signaling cascade; is a negative regulation of calcineurin-mediated signaling
Regulates: negatively regulates calcineurin-NFAT signaling cascade
